ITP metabolic process
Bos taurus, Gene Ontology annotations

The chemical reactions and pathways involving ITP, inosine triphosphate.

Identifier: GO:0046041
Synonyms: ITP metabolism
Parent terms: is a nucleoside triphosphate metabolic process; is a purine ribonucleotide metabolic process; is a purine ribonucleoside triphosphate metabolic process
Child terms with annotated genes: ITP biosynthetic process (2)
Aspect: biological process
Evidence codes: IEA electronic annotation

Genes annotated directly (1):
- AK3 (adenylate kinase 3): involved in, IEA

Further genes annotated to more specific terms (2):
- NME1 (non-metastatic cells 1, protein (NM23A) expressed in)
- NME2 (NME/NM23 nucleoside diphosphate kinase 2)
